developmental and epileptic encephalopathy 8
Xenopus laevis, Alliance of Genome Resources disease annotations

A developmental and epileptic encephalopathy characterized by seizures with onset before 2 years of age, severe developmental delay, and in some patients hyperekplexia that has material basis in X-linked recessive inheritance of a mutation in the ARHGEF9 gene on chromosome Xq22.1.

Identifier: DOID:0080215
Synonyms: ARHGEF9-RELATED CONDITION; DEE8; early infantile epileptic encephalopathy 8; EIEE8; hyperekplexia and epilepsy
Parent terms: is a early infantile epileptic encephalopathy; is a hyperekplexia; is a X-linked recessive disease; is a developmental and epileptic encephalopathy
Evidence codes: IEA electronic annotation

Associated genes (2):
- arhgef9.L (Cdc42 guanine nucleotide exchange factor 9 L homeolog): implicated via orthology, IEA based on ARHGEF9 (Hsa)
- arhgef9.S (Cdc42 guanine nucleotide exchange factor 9 S homeolog): implicated via orthology, IEA based on ARHGEF9 (Hsa)
